Factor: PHF20 (PHD finger protein 20)
Species: Homo sapiens
Database: GTRD 20.06
Method: at least one ChIP-seq meta-cluster of the factor in the promoter, -1000 to +100 bp from the transcription start site

Bound genes (2777):
FBXL5, IMPA2, ATG16L2, AP001160.3, PARK7, CDC42SE1, GARS1, AHDC1, GBA1LP, LRPPRC, PHF8, TOP3A, ZNHIT3, PEX1, MON2, TBC1D8-AS1, PARP12, NUP133, HDHD5, C19orf47, MRPS15, EXOC1, GOSR2, SZT2, MAPRE2,
ALMS1, MRPS17, AGPAT2, USP40, TMEM242, HELQ, AURKC, SF3B5, DDX55, ZGPAT, AC016027.1, JPX, DDX1, EXOC3, RPS4X, KAT8, DZANK1, EMC3, HIKESHI, ZNF318, ERVK3-1, ZNF619, RAB1A, CKAP5, MTTP,
CCNDBP1, CIDECP1, FO704657.1, PDF, RNF166, TADA3, PFDN1, VPS13B-DT, TMEM208, LOC124901355, ENSG00000232063, ADPRS, ELMOD3, DIS3L2, GOLGA1, RPL8, PIN4, ENSG00000282827, SMIM20, TMEM68, ZNF461, DDX50, SDHD, DNAJC11, DYNLRB2,
ENSG00000273432, TFIP11, BTAF1, PACRG, FCHSD1, CLPTM1L, PTPN18, HPS4, EFCAB14, AC069213.1, MALSU1, B3GAT3, FAM20B, CPTP, ARL8B, NTHL1, SNRNP200, VPS41, ENSG00000272752, SEC11A, OTULIN, DNAI7, VHL, SRP14-DT, PACRGL,
KIAA1958, CIAO1, AC080013.5, ENSG00000276805, PIDD1, AREL1, VTI1A, PTPN2, SMS, MNAT1, ENSG00000237021, SARM1, MAU2, ZNF681, GLE1, AP1G1, BBLN, SUCLA2-AS1, ENSG00000105793, SNORA21, SMURF1, DMAC2L, MAF1, BCAR1, TPRKB,
ENSG00000224358, RPS6KA4, YPEL3, RNU7-27P, PEDS1, GEMIN7, SMG1P1, S100PBP, AC022098.4, ALKBH8, MRPL27, TMEM39B, PPEF1, UBXN2B, TIGAR, LMTK2, NEURL2, PPT1, SPRYD4, SMIM2-AS1, TAB2, SSU72, RPL34-DT, ZNF333, MED24,
TRAP1, SF3A3, LRRC46, ZDHHC4, ZPR1, MBTPS2, MYL12B, GTF3C5, TPRN, CEP131, LRRC57, ENSG00000254854, CCNL2, DDX21, ENSG00000227685, BRD10, THUMPD2, CDK5RAP1, INO80, NDUFC2-KCTD14, DIS3L-AS1, SDHB, HPS6, HIGD2B, SNX30,
EEF1A1P23, LINC03100, USP20, TRMT61B, LAPTM4A, RFC5, LINC02614, SF3A1, ERCC4, TUT7, DDX31, COPS8, TECPR2, PARP1, ATP6V1H, TMEM161B-DT, CYB5B, XAB2, GNA15-DT, MIR1302-3, PHF10, OST4, SOCS4, ZHX1-C8orf76, NDUFS6,
SKP1, SMG7-AS1, RN7SL832P, FBXL9P, SMU1, RRAGC, TRIP4, SMPD4, GOSR1, AL136131.2, DPM1, WIZ, DOCK7, EEF1D, PDE6D, POMGNT1, DPAGT1, SCAP, CDK11A, SENP3, AURKAIP1, PTS, ENSG00000283411, TMEM120A, GNAI3,
ZNF830, SLC39A13, NDFIP2-AS1, SAR1B, ENSG00000269961, RWDD3, RPS19, SSU72-AS1, RETSAT, MRM3, MTX1, RBM42, MRPS31, LOC100507250, RNF26, ENSG00000259867, FOXK2, NUP214, RNVU1-15, RBM19, DDX47, ZNF586, ZNF778-DT, TFAM, HDHD5-AS1,
XRCC6, ACTR5, BIN3, PRMT3, TFDP1, EIF6, EME1, SIRT3, CDK5RAP2, ENSG00000261071, POLR2C, RPL38, TOMM22, RPS20, PPP2R5C, PPP1CC, SPATA4, DNAJB1, CCDC71, ZBTB44-DT, SCRIB, AAGAB, SLC35B1, RAG1, TMEM179B,
TTLL12, POLR1H, UBR4, ZNF45, ZNF599, ENSG00000280331, C11orf65, HTD2, RANBP9, PIGG, FRA10AC1, POLM, FBF1, AL049780.2, OSBPL7, ZNF92, COMMD2, PUS10, WEE2-AS1, MCAT, LUC7L, ENSG00000231584, SPNS1, IMPACT, GTF2H3,
FBXL4, ZNF708, ARL6, USP30, BRCA1, NXT2, PRKRIP1, NME6, ENSG00000254860, LRRC8A, ENSG00000283208, PEX3, NIPA2, FBXO45, RMDN2, ELP4, VPS72, PGAP3, CYB5D2, PRPF38A, FBXW2, PPP1R8, DNAJC8, EMC1-AS1, MTBP,
CD33, SNHG21, LOC124900372, PIP4K2B, AFF4, ITGB3BP, BMS1, TUSC2, SYNGR3, ZCCHC17, TLN2, FGD2, DNAJB6, KLC4, MRPL40, RPS3A, RAB18, LCDR, KANSL3, RAB32, PPID, RAB4B, ZNF79, NOP9, TARS2,
TRMT6, MIR4453HG, ENSG00000225880, PARP16, TMEM222, MIR570, DGUOK, CDK5RAP3, UBE3C, HDAC4, ZNF195, KLHDC4, INTS1, ESYT2, TXN2, ENSG00000272693, NELFA, EAF1, ENSG00000215154, INHA, ZMPSTE24, SH2B1, EFTUD2, NOXA1, MANBAL,
AC135050.5, GALC, CHMP1A, PSMF1, PRIM2, MRM2, GTF2A2, C1orf35, ENSG00000264668, HSF2BP, CHKB, TYK2, SNX19, IGF2R, AC078846.1, MED6, MTRF1, ZSCAN12, EFR3A, RNF213-AS1, EIF3E, B3GALT9, VPS37D, THUMPD1, LAS1L,
IGHMBP2, MSANTD2, ZKSCAN4, MRPL10, TUBGCP3, FGD3, ENSG00000276991, YARS1, RAP2C-AS1, NDUFAF8, RMC1, SKP2, MINPP1, IQCH-AS1, CERCAM, CENPA, GUF1, PIERCE1, ENSG00000223653, ENSG00000258186, ACOX1, POLR3D, LINC02008, CYB5R3, SURF1,
AGK-DT, DHX30, PRKN, ENSG00000224616, MIX23, ENSG00000197912, GUSBP1, CCT7, VAMP3, SLC9A8, INO80C, ENSG00000223734, RMND1, CCDC7, CCZ1B, ENSG00000253695, RPP38-DT, SPCS1, FBXL12, HNRNPC, TSR3, SUPV3L1, ENSG00000272662, MAGEB1, TTF1,
AGO3, ZFYVE26, ZNF581, PDCD7, SETX, ARHGDIA, RPP14, ANKFY1, MAP3K3, SLC19A1, SRRD, RNA5SP21, RASSF7, MTMR10, ENSG00000253603, AC114488.3, MRPS7, VWA8-AS1, MTMR9, MIR4716, ARFIP1, MIR5696, TEX10, ZNF414, ENSG00000230658,
SLC9B1, EIF2B2, ZFP69, ADAR, NEK4, MRPL39, FDX2, MMUT, XPO4, ENSG00000258311, AL031710.2, CAPZA2, FRG1, GALNS, FGD4, ZC3H10, LEF1-AS1, YIPF7, GFOD3P, PPAN, MRPL36, ERCC5, MTFR2, PRMT7, ENSG00000256861,
MSANTD2-AS1, ZCCHC9, ENSG00000280440, AC011815.1, ENSG00000254929, MED10, COG4, HEXD, ELAC1, DUS4L, NDUFA10, DHX40, GALK2, BUD13-DT, ZNF136, AC243585.2, RMP24, ICE1, APMAP, POLA1, GLT8D2, TAF5L, CTU2, EXOSC5, TTC9C,
MCRIP1, ANKS6, ENSG00000254779, SNRPD3, TPGS1, SLC7A6OS, RANBP2, LOC107984643, ST8SIA6-AS1, SCG3, PHAX, ZNF410, ANKRD50, MED23, TMEM161B, MFN2, MRPL21, FADS3, MAPKAPK5, LPCAT4, STK16, CLPTM1, MIOS, MIR3613, STX18-AS1,
HECTD3, ERBIN, MCM8, TRIAP1, ENSG00000226435, ENSG00000268790, RPS17, ENSG00000279809, AC008825.1, MITD1, TFIP11-DT, HAUS5, FGF22, BANF1, HMGB1, ADK, LTV1, CTDP1-DT, FBXW9, VIRMA, TP53INP1, GBA1, STK25, NKAPP1, PPP1R7,
SPIDR, VSTM4, MEF2D, DGAT1, AMMECR1L, RPL12, VPS35L, GNL3, ASB13, PGS1, PPP2R3B, ZBED8L, ACER3, PCID2, WDR36, ZNF740, LYSMD1, VTA1, RNASEH1-DT, DHCR7, PCNP, FBXO21, ATF3, TOP3B, SRD5A1,
CCDC25, KDM4D, ALG2, RUVBL1, SLC35D1, AC087752.3, APTX, ENSG00000148362, TPI1P2, MRPS28, AC090970.2, AC008572.1, ENSG00000255992, MORN2, TIMMDC1, AP001432.1, PRKRA, CCDC97, PHRF1, ARVCF, C5orf15, QPCTL, CPNE7, GRPEL2, RFXANK,
POLR3F, ENSG00000230337, DYNLT2, RAP1GDS1, TINF2, KCNC4-DT, PPIH, YIPF2, MAP2K4P1, ZNRD2, ZNF227, CCT4, SYAP1, RPL36A, RPS24, ZFYVE28, NTMT1, SNAP23, UBN2, ENSG00000251209, ZNF133, DCAF1, PJVK, AC097532.2, RN7SKP175,
CHKB-CPT1B, EIF3H, TMBIM4, TRMT10A, TTC4, TPP2, RNF126, FAM217B, ARFRP1, GUCD1, SRSF9, ENSG00000260537, RRM1, PYCR1, XRN1, OTX1, RTF2, AC110285.6, ZDHHC6, PEX26, AL451085.1, BAP1, LRRC40, AL158835.2, ZNF576,
ZKSCAN1, SMG7, EAF2, ENSG00000282870, MINCR, PNPLA6, ZBED8, NUP50, COPE, RANBP1, ENSG00000272994, CBX7, AC004908.2, MBIP, NDUFA9, PEX12, ENSG00000228274, NUDT9, ENSG00000279212, RPL27, AC004771.3, VCPKMT, PSME3, LINC01347, ERGIC3,
ADAP2, MLST8, NAF1, NUP93, AL359878.1, ARL14EP, NME2, NUDC, PUS1, MAN2B2, GTF2IP12, HERPUD2-AS1, LPIN3, LIN52, ARHGEF1, ENSG00000259943, MED15, ADAT2, MAPKAPK5-AS1, ESS2, ATP5F1A, SPATA6, VPS18, AL133551.1, DHX57,
VMA12, AL590438.1, SMIM7, C1orf216, LONP1, AKAP3, TRMT44, LOC124902769, GET3, CCDC124, ABCF1, ENSG00000273106, TUBGCP6, ADAMTS7, ZNF778, GAN, SYT12, TERF1, RAE1, BLTP2, WASH3P, ZNF621, XRN2, RPS6KL1, AP3M1,
NAA15, SMC2, GGA3, TMEM184C, TEFM, SRSF11, WARS2-AS1, PSMD7-DT, NAT10, ZNF493, DYNLL1, PASK, AOPEP, HAUS5-DT, PPP4R3A, UNC119B, ZNF791, UBE2I, LINC01409, PIAS4, RAD18, FLNA, ENSG00000227540, ORC1, RRAGC-DT,
ZNF140, AC024575.1, MGAT1, LIMD1, LRP4-AS1, NAPA, DNLZ, LOC127814295, PDCD6, ZZZ3, VPS16, GAPVD1, MARCHF7, NT5C, PCM1, TNPO3, GLUL, INTS11, ZHX1, TDG, VPS39, VPS11, PMPCA, NDUFB7, TEPSIN,
EXD2, TIMM29, RIMOC1, AC005288.1, PEDS1-UBE2V1, GPD1L, GNAS, MRPL13, ZNF542P, AC134682.1, BTBD2, SEPTIN5, GSTCD, LINC00853, GATC, ARHGEF7, KLHL20, ENSG00000224897, PHF7, U2AF2, RN7SL160P, LINC01748, CCDC43, HIPK3, ZZEF1,
TIGD7, YTHDC2, MTHFD1L, CYP46A1, PIGQ, PLOD1, SUPT6H, KLHL12, C1orf74, ATP6V0A2, SLX9, EFL1, SETD4, BICD2, CWC25, ZDHHC17, ANKIB1, CRYZ, EMC4, CKMT2-AS1, ARID1A, ZFP41, COMMD4, RNASEK-C17orf49, POLR2K,
ENSG00000225506, SLC27A5, CLN5, DIS3L, DOLPP1, TMEM14C, TMEM65, XYLT2, ENSG00000258957, TMEM232, SSRP1, SIRAL1, CLINT1, ETAA1, ERCC6L, UMPS, EZR, UBE2L3, ZNHIT2, C1D, RPS7, LSM5, RNA5SP283, TMEM9B, NUP107,
ENSG00000255292, SMARCA4, SLC38A7, TSC1, REX1BD, COX17, TAF9B, POM121, RAB24, C9orf85, NDUFA7, S100A2, TRAPPC10, CUL4A, YBEY, LINC00667, TRMU, TMEM106B, GTF3C3, DHRS1, YAF2, ENSG00000230185, SMARCAD1-DT, TBC1D14, C12orf43,
GLMP, TSC2, KLF13, ENSG00000278013, ENSG00000277602, LRPAP1, TMEM191C, PSMD7, ZFP1, NFE2L3, COX19, AC093916.1, RNF38, ZNF334, ENSG00000152926, MPDU1-AS1, CCT2, PTPN21, RABEP2, PAXBP1, CSTF1, KAT5, MIF, ENSG00000223546, GRWD1,
ENSG00000176700, ANKRD54, DHDDS, FAM135A, PRELID1, CEP41, RPS10, DNAJC25, RPP40, RPL7A, CFAP410, LOC124903031, CCAR2, DHX36, WDR4, NUBP1, NPEPPS, SGSM1, PCSK6, KEAP1, ZNF558, RPL26L1, TAS1R1, TJP3, NUFIP1,
MCF2L2, TMEM177, PUSL1, ENSG00000226355, UBN1, C1orf52, AHCY, ENSG00000259522, IGF1R, CDR2, AC005332.4, DNAAF5, ENSG00000254427, CEP76, LUC7L3, WWP2, ZNF770, DMAP1, TAF1C, TBC1D10A, ARIH1, NSA2, RPUSD2, TGS1, LINC00552,
SAMD8, SCLY, SNHG11, RWDD1, CHMP1B, COA5, CSTB, LCMT2, RPL17-C18orf32, REXO4, TMEM33, SMIM1, SNHG20, ENSG00000256377, MARCHF8, LONP2, PGGT1B, BLOC1S1, METAP2, AL732314.6, UGGT1, PPFIA4, GANC, ENSG00000215067, XPNPEP3,
CTSA, ARRDC1, RPL26L1-AS1, NOM1, PCSK6-AS1, GZF1, PET117, DHRS7, UBXN6, NECTIN1, PRCC, ENSG00000250299, CYREN, TTC17, MNS1, PMPCB, TTC23, NIPSNAP2, DPP9, ACADS, DICER1-AS1, BECN1, ORMDL1, ZNF17, ARMC1,
SLC15A4, SKIC2, NCAPG2, SLC71A2, ZCCHC2, ZC3H18, URM1, ECD, SLBP, KCTD5, CHCHD5, FBXO28, AC005785.1, CAMK2N1, POLR2J, CHMP2A, FAM184A, SMG1P3, JRK, SNUPN, RCBTB1, SPTY2D1, TACO1, ARCN1, TTC8,
TBPL1, PRDX6, FBXW7, NBR2, GPALPP1, ENSG00000260657, GNB1, FAM222B, ILK, MAEA, RMDN3, MTX2, TONSL, FBXW11, DEPDC7, SLC35B3, STEEP1, LRWD1, CCT6B, RLF, TRMT1, AL118558.3, PRXL2B, IMMP1L, ENSG00000267699,
PTPN11, ENSG00000214646, PSMC6, RBM34, ZNF717, PIK3C3, IPO11, ENSG00000166848, ENSG00000277108, NUP93-DT, TRMT2A, CLPB, STX18, HPS1, AC233992.3, ELFN1-AS1, RPS10-NUDT3, MRPL30, AMDHD2, ANAPC11, CCNL1, TANK, AC008735.2, GNPAT, ATP6V1G1,
ZNF706, DCP1B, LAMTOR5-AS1, PPAN-P2RY11, AC025287.2, B4GALT2, RPL36A-HNRNPH2, CCDC152, ZFAND2A, SEPTIN7P2, MRPL33, ZNF254, ERV3-1, FAHD1, CHML, DPH3, HAGH, TENT2, LCMT1-AS1, ENSG00000180385, ENSG00000274647, BORCS8, ECSIT, MCM3AP, CYP20A1,
BCL10, ZNF22-AS1, CHMP4A, ELMOD2, FBXO42, ENSG00000263809, N4BP1, EPRS1, POMP, CHIC1, RPS21, PDHX, EFCAB6, ZKSCAN2, ENSG00000278773, DOCK4, NOC2LP1, MYDGF, DDX19A, QSOX1, ZNF2, BLZF1, MRPL9, RPL11, PIK3CD,
PDAP1, EIF2B1, IPO4, ENSG00000279140, WDR24, CDCA5, MIR4458HG, FSAF1, PRSS27, KTI12, ENSG00000280340, HDAC4-AS1, CPSF3, ENSG00000260233, SART1, SMAD4, RSPRY1, PLD3, UROD, EMC7, SNRNP48, LINC02166, SUPT7L, CLCN7, KXD1,
FNDC3A, FRS2, AC118553.1, MRE11, PAX8, TYW3, RBM8A, TRAPPC2L, RAB8A, NICOL1, AL035427.1, VWA8, RFC1, PYCR2, ADPRHL1, COPS8-DT, NCBP2, AP2B1, INTS12, CNIH3, ZSCAN25, C17orf75, RTTN, TAF11, EDRF1,
SNX5, ENSG00000225806, ARGLU1, MED18, CCDC47, AL132857.1, TAF1, APC2, TWF1, AC074050.2, MIA3, NSUN6, ZNF514, ENSG00000236617, RBM48, C9orf163, OSCAR, KIAA0825, KCNK9, KYAT1, DNM1, MIR6781, AC074044.1, KRIT1, NUP50-DT,
WDR83OS, COMMD9, FANCD2, ENSG00000261886, RPF2, RNASEH1, UQCC1, SUCLG2, DNAAF19, TFPT, PCBP2, SMPD1, ZSCAN5A, EIF1AD, DNAJC24, FAM133B, FHIP2B, DCDC1, MFN1, LARP4B-DT, ZFP64, DTYMK, PRPF40B, TMEM256, SLC35B2,
AL133467.2, ZNF805, AXIN1, CEBPZOS, COIL, ENSG00000181135, PPCDC, NDUFA3, SENP2, ZNF460-AS1, Metazoa_SRP, AC008734.2, AC068205.2, TMEM87A, BABAM2, CSAG1, USP42, AAK1, COG8, POLB, ENSG00000144455, NOC2L, ENSG00000279075, SEC61B, FRG1-DT,
LOC124900339, SEPTIN7P9, SIGIRR, SNHG7, SNRNP40, STX1B, TRCR1, ZNF646, GLOD4, PPM1B, NOL12, PMS1, WASHC2C, EEA1, FAM149B1, APEH, NOL9, ACAP3, ZNF670, H6PD, MAPK3, HDAC6, SNX2, TMEM231, SCP2,
GPBP1L1, LINC00355, HECTD4, ALG10, RPL23, MTERF4, ZNF268, MIF4GD-DT, VPS45, OXNAD1, NGDN, ZNF212, GFI1B, ANAPC1, ENSG00000246250, ZCCHC7, PIGO, USP38-DT, IRGQ, COG5, SAXO2, SETD6, METTL3, ANAPC2, ZC3H3,
ENSG00000249673, CYB561D1, CRTAP, EIF2D, METTL15, SDHAF3, ERLIN2, EIF3D, UVSSA, MRPS24, ENSG00000230091, LINC03014, FAM168A, TRAPPC8, TMEM126A, ENSG00000280161, GMPPB, SHARPIN, BRMS1, SORBS1, SELENOOLP, NOL7, R3HDM2-DT, ZNF669, CCDC137,
LINC00652, SUV39H1, FANCB, KBTBD4, ALG1, BCL2L2-PABPN1, RSRC1, SBDSP1, TSR2, LCLAT1, EDRF1-DT, LMF2, SUCLA2, ZNF501, PTK2B, PAFAH1B1, SUGT1P1, SMIM15, NAT9, MRPL20, ALKBH3, FAM21EP, SUGP1, KDM1A, GBF1,
ENSG00000248275, MKRN2, ERBB2, IFT56, NCKIPSD, MAIP1, WASHC2FP, FAF1, MSL3P1, TUFM, CDC14B, AC140725.1, ZNF398, OAZ3, DSE, SLC38A12, PPP6R1, ENSG00000263212, NDOR1, COLEC11, METTL25, ZNF839, CIAO2B, TCTN1, ILKAP,
MIR5091, APOM, AIMP1, FIGNL1, NRBF2, AC100835.1, NTNG2, BOD1L1, OGFOD3, HERC3, LINC01606, PCYOX1, NR1D2, FBXO30, SLC75A1, ZNF561-AS1, TOR1B, Z98884.1, PLCD3, EAPP, MTG2, CIP2A, MAPDA, POLR3B, ENSG00000100101,
LINC01124, PPIL4, NOL8, GRHPR, ZNF490, PAX8-AS1, RBKS, CPD, MAN2C1, NSUN5, CES2, DDX49, RPL35, TSLIG3B, USP14, ECHDC3, UNC50, TCOF1, ADD1, TWNK, TLCD3A, METTL9, PHAF1, NUB1, TIPIN,
KCNH5, MED9, COPS6, BBS4, SPOUT1, ZNF430, ENSG00000245958, SPATA2L, ELOB, ZBTB44, EPM2A-DT, PIGA, PEF1, HDHD3, LIMK2, DEDD2, SYNRG, MTERF1, TXNL1, MCIDAS, MTF2, MRPS33, KARS1, MRPL58, LOC124902453,
ITGA7, TMEM203, MAGOH, ADGRE3, COQ7, FAM8A1, MYL12-AS1, ZNF561, RPL23AP82, TM2D1, TRIM35, ANXA4, RFPL3S, ENSG00000283577, ENSG00000268849, ZC3H6, ZNF507, AC008686.1, ANAPC4, RGS5, SENP1, CENPP, TMEM101, ZNF623, ENSG00000228293,
SKIC8, B4GAT1, RPUSD4, LLPH-DT, WIPI2, ZNF48, CMTR2, MRPL46, ENSG00000279901, FAHD2A, RAD23B, MIR320A, OPA1, FAM187A, DDX42, PFKM, YPEL1, AC009570.1, C21orf91, DCK, PHKG2, HEXA, VPS33A, NCBP2AS2, MACROH2A1,
ENSG00000254692, SNORD58B, GLB1L, SNRPD2, TNIP1, ENSG00000223635, ENSG00000257800, METTL25B, SLC25A16, PET100, RN7SL521P, PITHD1, APIP, EPN1, ATP8B1-AS1, AMN, ZNF7, ZNF408, MIR3928, C2CD2L, ENSG00000159712, LIX1L-AS1, RAB30, DDX41, PUM3,
AC091965.1, TTPAL, ATP13A1, MRPL20-AS1, PIGC, GPATCH4, IKBKG, ZSCAN30, LOC105370947, AC006116.9, PEPD, CGGBP1, METTL22, ZNF701, LOC107986277, EIF2A, COQ7-DT, ZNF263, LRRC28, ATP6V1C1, APPL2, CIRBP, PCTP, ZSCAN21, MPV17,
CWC15, CDKN2C, UTP3, NUBP2, LRFN4, HMGCL, TRIM4, GNS, MIR4727, TTC1, C8orf33, MRPS11, NDUFB6, ENSG00000255121, SURF2, MED27, ENSG00000276784, ALG3, SNAP47, LYSET, LINC00523, PEX10, PARPBP, EML5, ARHGAP1,
ZNF787, SUPT4H1, CCDC22, MED28-DT, CBFB, LACTB, PXYLP1, ENSG00000247324, MIF4GD, RAD17, VPS13D, C8orf74, SRP68, STXBP2, AC010907.2, OTULIN-DT, ZNF391, SCAMP2, MED8, UTP20, POLL, MTOR, TBCEL, SLC39A3, GOLGA3,
ACOX3, DHPS, RPS18, HIRA, VPS50, LLPH, SLC35F5, EXOSC9, PDSS1, ENSG00000261761, LARP4B, PEX13, CIZ1, BNIP2, SMUG1, ZNF70, XPNPEP1, UBL5, SYF2, SRXN1, DOCK7-DT, TRAIP, LZIC, RCAN1, KCTD7,
HDGF, PSMD2, ARPC5L, ENSG00000235189, CAMTA2, ZAR1L, WDR18, TM2D3, MDH1B, NKAP, SPOPL, BRAF, KLHL7, SELENON, ENSG00000272869, RPS15A, TRMT10C, KIF2A, LNC-LBCS, DIABLO, ZNF292, AC025766.1, ENSG00000255254, ARHGEF18, EIF2B5,
CCDC88B, EGR3, DERL2, HTRA2, ZNF585A, TOX4, STOML2, C19orf53, ARIH2, DRG2, MRPL44, MAT2B, HSPBP1, TSLIG2, TTC23L, RERG, CIRSR, ENSG00000283590, ZNF266, ZNF580, CYSRT1, NMD3, ENSG00000232508, ATG14, RAP2C,
MCOLN1, ENSG00000259066, PSMD3, ENSG00000264538, TMEM237, ZNF616, VAC14, TCF25, DNTTIP1, PPP1R37, AC008760.2, SEC22B, RNF138, EIF4ENIF1, ELP1, ALYREF, SLF1, UQCC4, ENSG00000274430, ANKRD46, RUFY3, PSMG4, DPH2, MICU2, ZBTB14,
TSR1, GABPB2, CENATAC, ENSG00000247199, FBXO25, WRAP73, RECQL5, RIC8B, UNC119, AURKA, ZFAND3, AKTIP, ENSG00000248092, ENSG00000261067, NPW, R3HCC1, ASB6, SETDB1, API5, COX16, DTWD2, ZNF26, ALDH6A1, AP5Z1, DDX53,
RPS15, NNT, SLC44A1, METTL6, ENSG00000228327, PCED1A, RAB30-DT, ZNF23, SCARNA16, SEM1, SAYSD1, CFAP263, PGAP2, TMEM254, ENSG00000203441, DENR, PISD, TBC1D13, ENSG00000261431, C16orf46, NOTCH2NLA, MIPEP, RHBDD2, ZNF274, CATSPERD,
NIP7, ENSG00000272721, CFAP61, PELP1, C1orf174, IQCH, LINC02572, DYNC2I2, AC005342.1, GGA1, AC067930.1, EXOSC10, ANKRD40, GPAM, ENDOV, LAMTOR5, MINDY3, GNPTG, SUCLG2-DT, DCPH1, L2HGDH, ETFDH, NLE1, TMEM134, ANKRD49,
BTK, ITGB4, ARL6IP6, BRD1, SUDS3, CCDC59, ZNF572, RRP8, GTF2A1-AS1, FSD1L, METTL2B, NEK6, BCL2L2, CEP57, EFCAB7, BCL9L, E2F4, PSMB7, CFAP57, SNRPF, CCDC157, MBD3L1, MED30, ENSG00000273154, GTPBP8,
COPS2, ZNF35, RUFY1, EXTL3, MAPK6-DT, PPP1R2, LINC00240, GLYR1, KDM4C, PBRM1, MCRS1, LDLRAP1, NDFIP2, DCTN6-DT, AC090607.5, ZNF668, WARS2, CDKAL1, EHMT1, ZNF579, ZNF75A, ACBD3, FBXW8, ENSG00000266364, INTS4,
LOC124904154, POLR1F, LINC02872, CHFR, RPTOR, MTIF2, JMJD4, BRF2, GTF2IRD1P1, NHP2, SRP19, ZC3HC1, AAR2, HMGXB4, QRSL1, CPSF1, ENSG00000228782, NUF2, RRP1, PSMC1, RN7SKP114, ENSG00000283618, BSN, WAC, MPHOSPH6,
METAP1D, ZMYND12, PHF20L1, ENSG00000245059, LCMT1, TIGD4, HASPIN, PROSER1, DUS2, MIR7155, ASAH2B, TMEM230, LTN1, GNA15, SF3B3, ENSG00000223508, THOC3, KAT14, ZNF596, KIF4A, SNORD54, LRP3, SMG8, SDF2, RAB2B,
TXNL4B, PMS2P3, NHLRC3, WDR11-DT, VPS53, AL162171.1, VPS13B, NSUN2, ATAD3B, ENSG00000277524, EFCAB6-DT, CHURC1-FNTB, RNF6, ENSG00000262879, RFT1, MICALL2, DESI1, PRRT3, ZNF350, FBXL20, NFX1, TCEA2, AP4M1, UBAC2, KLHL42,
HNRNPF, ITGAE, RNF185, GID8, ADRM1, SEL1L, MED4, UBE3B, CHLSN, AL031665.2, FARS2, DNTTIP2, POLR2J3-UPK3BL2, TBL3, ST13, ENSG00000280417, SNRPD1, PIGU, AL354892.1, SAP18, TBCK, MDM4, OBSL1, LINC01278, GPD2,
STX16-NPEPL1, AKAP8, SNHG17, CLASRP, NBR1, TMCO1, RGS2, AC004895.1, MFAP3, ERCC6, CDK11B, NME1-NME2, HEMK1, COX5B, SCRN3, ENSG00000233170, LOC124903629, EDC3, LSG1, C1QTNF1, THOC5, METTL2A, MRPS35, DCBLD1, AC009961.1,
AC104564.3, ENSG00000251298, MRPL53, ROMO1, SEC13, ATG7, ENSG00000167774, MAGEA12, ENTPD1-AS1, CSAG4, MOB4, PPM1F, GATB, WDR7, ARFGEF2, PSMC3, TBC1D8, MUL1, L3MBTL3, ARPC4, ENSG00000262633, ENSG00000275646, RRP15, ENSG00000167807, DCTD,
WASHC2A, AC120024.1, UBAP2, AP001062.2, THAP4, ENSG00000267265, ZNF106, BLTP1, RPL29, EXOSC4, SNRPB2, GPS2, NSMAF, MRPL4, ENSG00000064489, AC126175.2, UBXN1, TBP, DVL2, PDCD6IP, DNAJC25-GNG10, MARK4, PSMG2, ECE2, ATG4B,
VPS37A, TRIM52, OSGIN1, DARS1-AS1, AC130343.2, ZNF721, NUCKS1, TSSK3, MFSD1, LYRM4, ANKRD19P, MKS1, PPCS, RNASEH2B, ZNF772, RNPS1, ABITRAM, ENSG00000196295, TMEM127, PPIE, DOK4, SSNA1, DICER1, CASD1, KIF16B,
AL023803.3, TBC1D22A, YJU2, ENSG00000259467, RNASEK, DDX59, YTHDF1, PSTK, AGK, ABHD13, BUD31, FCF1, CSNK1D, MAP2K1, G6PD, FASTKD2, TRDMT1, EDF1, PLEKHM3, TYW5, STK11IP, RBM28, HAUS2, FADD, ATXN1L,
KRR1, WDR11, MRPS22, CMTR1, CSTF2, HCFC2, TAF9, EEF2, SMARCC1, ENSG00000174840, POLG, LTO1, DDX19B, ENSG00000255508, WASHC5, FAM114A2, MRPS16, SERP1, ENSG00000164053, TMEM69, PMF1, SP5, ZKSCAN8, ZNF600, CRACR2A,
TMA16, SMCR8, LYST, KIF7, ENSG00000240050, PINX1, ADCK1, GPR155, SLC35E1, DDX19A-DT, MEIS1, ENSG00000228043, DNAH7, FAM3C, AC005523.1, CEP162, AC025262.1, ZNF277, RCE1, TVP23B, IPPK, RAB5C, OS9, POMZP3, TMED3,
IDH3B, NDUFAB1, SEPTIN1, ENSG00000271040, YPEL3-DT, NUP54, WDR74, MTG1, UXT, RNGTT, SLC25A12, NELFE, PRPF18, PNMA8A, CDKL3, HMGXB3, SSBP1, AC134772.1, BCL7B, METTL14, MED28, TRAPPC12, MRPS21, RPS21-DT, ISLR2,
FOXRED1, SRSF8, MPDU1, GLT8D1, NSMCE2, DDX51, SHC4, CYBC1, SLC71A3P, ATG5, TMEM129, RPSAP31, PSMD6, ING5, ENSG00000272556, STAMBP, LINC00200, HERPUD2, RSAD1, PRPF40A, YIPF4, ENSG00000268364, CRNKL1, ALG10B, POLDIP2,
RTCA, FAM204A, LHPP, B4GAT1-DT, DALRD3, RBM15B, SWSAP1, ZNF500, LINC01164, SNAPIN, KLHL26, FN3K, EXOG, XRCC2, SEC24C, ENSG00000220804, TRAPPC5, ZNF502, PKIG, AC068473.5, SPATA33, ZMIZ2, ATP5MC2, SLC38A10, SRP14,
ZNF264, TSNARE1, NOC4L, ZBED4, CLUHP3, ENSG00000260729, GAREM2, LIG4, C2orf42, AK6, MIATNB, IQCE, ZNF622, EDC4, RPSA, SAMM50, ENSG00000268400, COQ8A, GNL3L, NADSYN1, STX16, TMBIM6, ZNF3, ENSG00000279879, POLG-DT,
FBXO7, NOP16, DNAJB12, CBX4, HGH1, MOCS3, MXD4, NFS1, POT1, ZNF112, ABCA11P, CTDP1, ZNF598, TACC3, TNS4, CENPQ, DCAF17, WDR45, MKRN3, AC239799.1, NPHP1, ENSG00000278952, CWF19L1, RWDD3-DT, MRPS14,
FDXR, WDR53, VPS51, DHX35, DCTN6, LINC01547, WDFY1, CLK3, GCDH, KIF27, TSN, UQCC6, AC133552.5, LDAH, ENSG00000227671, TNRC6A, TMEM128, ENSG00000254635, SNRNP35, MAPK8IP3, ERMARD, ENSG00000182912, ENDOD1, MED22, LARS2,
WDR83, NUBPL, POP4, RPS6KB2, PDZD11, ZNF165, BUD13, SNRPF-DT, LRRC59, AL034428.1, COPS7B, ATP9B, SOX2-OT, NME7, ZKSCAN2-DT, SFMBT1, TMEM219, BRCA2, RPL6, AFF4-DT, YWHAE, NUP160, NME1, ENSG00000273654, SF3B2,
HUS1, STMP1, ENSG00000261002, CPEB3, ENPP3, SPACA9, PDXDC1, USB1, FCHSD2, NSFL1C, MRPL16, MAPK6, TUT1, CHURC1, MICU3, IFT22, NUDCD3, ESYT1, ZNF304, NOL10, NDUFAF1, ZNF213-AS1, KRABD3, TANGO2, MRPL48,
ZFPL1, PARN, NDUFS7, PAK1, RNPEP, RPS14, PARL, TIGD6, WDR26, USPL1, SULT6B1, TKT, COPG2, SLC25A26, DPCD, ENSG00000227775, GPATCH3, SKAP2, BCKDHA, ENSG00000267852, LRRCC1, CSTPP1, CALB2, IQCC, TTC14-DT,
ENSG00000188002, TRUB1, RABL2B, PMF1-BGLAP, DNAJC19, PPHLN1, ENSG00000224467, CDC23, STAG3L5P, CSAD, USP35, ENSG00000223475, RNF214, ENSG00000235214, SNORA24B, GFM2, CYTH2, EIF3G, SMARCAD1, ATAD3A, NUDT19P5, ENSG00000280277, SNIP1, ATP5MC3, MIS12,
BAG6, C9orf78, AC068724.1, LINC02226, ANKRD17-DT, ASNSD1, R3HDM2, PCSK7, AC012306.2, DZIP3, WDHD1, TFCP2, EXD3, LMAN2, RNF149, DYNC2LI1, DESI2, USP38, PSEN2, ZNF426, RAD51AP1, SLC25A4, TTC23L-AS1, NRF1, ABCD3,
MPHOSPH10, POLR2D, ANKRD17, ARB2A, KIDINS220, ENSG00000262587, ZBTB17, DLL1, PRDM2, SECISBP2, ENSG00000171570, ENSG00000262481, PIGO-AS1, RNF130, SNRPC, SLC35F6, CINP, LINC01128, ZNF426-DT, MTHFSD, LOC105372295, FBXO4, NAA60, NCR1, MCM6,
ZER1, AC024651.2, RPL37, POLR2E, CHID1, TAF2, ZFYVE16, DHX38, TSFM, COPS9, METTL8, AP3S2, LOC124900637, TSG101, STEAP3, NUP37, NFYC, HIF1AN, GRN, GCC1, ENSG00000267002, LRRC37A6P, DVL1, LSM2, SERPINB9,
ENSG00000272645, CASP9, ENOX2, ENSG00000260778, MTRES1, WIPF2, TMEM204, LMNTD2, RNF181, ENSG00000196605, EBNA1BP2, AC012313.9, MCEE, C6orf89, RINT1, SEC14L1, TRAF6, LRRC47, EIF2AK4, RUNX1T1, ENSG00000254732, FCHO1, PSMD13, INTS5, NAGPA,
XTBD1, TFAP2A, RBM45, ZSCAN9, TBC1D19, FRG1HP, COMMD6, SLC36A1, ZFAND2A-DT, GPN1, ENSG00000282995, POLR2J4, NCAPH2, C3orf38, SRRM5, NKIRAS2, C15orf61, AC008406.3, PITX1, SLC4A1AP, YIPF6, CTU1, AC020910.5, SIVA1, ZNF205,
ZNF670-ZNF695, C12orf76, PGAM5, SLC66A3, ADPGK, POLR1HASP, UHMK1, EPG5, EPCIP-AS1, OXLD1, ZNF425, VPS52, URB2, UBE4A, RPS28, SLC61A1, AVL9, SLC35A3, TRIM56, SLIRP-OT1, SF3B4, TMEM39A, LRRC37A5P, RPL31, ERCC3,
SAP30BP, METTL14-DT, PRPF31, ENSG00000236677, EIF3L, ARPC2, CYP2E1, KDM5A, RPL26, PLEKHG4, LSM6, CHKB-DT, TMF1, CTDNEP1, HECTD1, MRPS31P5, ENSG00000235790, LINC01703, ENSG00000277072, GFUS, SYPL1, GUSBP2, ICE2, ETFRF1, ENSG00000268266,
RBM3, LAMTOR3, RRP1B, MRPL3, CENPW, PSMD8, MRPS18C, ENSG00000267140, NUP153, NDUFV3, CCDC121, AUP1, TSSC4, LOC101927687, ZSCAN20, ENSG00000257155, ZNF148, KCTD10, SELENOH, ENSG00000269590, MOSPD2, ZNF181, MAD2L2, C17orf58, ZNF271P,
ZNF526, OPN3, KIAA1143, FEM1B, ATG4C, C10orf143, NLGN2, RTN4IP1, PSCA, VOPP1, SRPRA, SNHG29, TPK1, COMMD8, NUDT1, COMMD1, POLR2M, ELP5, ENSG00000268163, BTBD1, TPP1, SFSWAP, TXNRD1, DET1, SECISBP2L,
PSMD9, ZNF614, TMEM248, ENSG00000267261, EIF3F, WFDC3, FERRY3, PIGT, ADNP, PRPF6, MRPL11, LAMP1, SP8, GABARAP, ENSG00000228144, ZCCHC4, DMAC2, DUSP22, CNOT7, SNRPE, MIR4777, CAND1, SNRNP27, ENSG00000269054, ENSG00000272617,
BET1, DOHH, NDUFS3, ZNF513, SAAL1, ENSG00000267340, SPATA7, OLA1, VIRMA-DT, NXF1, SRRT, EXOSC3, VPS25, ENSG00000267001, ENSG00000163156, PGBD4, DCP1A, CCDC174, LINC01132, PRSS30P, ZNF654, LYPLA2, PAIP2, RANBP6, ABT1,
NFIC, COG1, CACTIN, ERAL1, NUP98, MIGA1, SLC29A3, IST1, Z99774.1, KLK2, RPP38, FIRRM, CLASP2, HEATR1, ENSG00000253981, KCTD21, CRBN, SLC41A1, PWP1, CHM, SNX30-DT, MRPS2, PYURF, METTL18, ABHD17B,
MRPL2, ENSG00000258924, OGFR, ZNF518A, RPL17, WRNIP1, MRPL43, GTPBP4, EPS15L1, TJAP1, PSME3IP1, CCZ1P1, PSMD12, ZNF282, ENSG00000257818, GPRASP3, RPL34, PELP1-DT, TNKS, ARPC4-TTLL3, HPCAL1, MIR3913-1, CENPBD1P, MCM7, ISG20L2,
SNF8, RNA5SP528, TIMM8B, FAR1, ENSG00000229068, JMJD8, TMEM183A, QTGAL, NDUFC1, ARMC9, SMAD5, PLXND1, FAM120B, SLC33A1, METAP1, MTR, AL110292.1, FLJ30679, NFRKB, ZNF460, PLPP6, RORA-AS1, MGME1, ENSG00000226853, RNU6ATAC,
MAGOH-DT, GLUD1P2, FBXO6, NMNAT1, SEPTIN7P13, ENSG00000221990, TRIP12, PPP4R2, THBS3, ATP13A4, MAGOHB, AC015795.1, NHEJ1, GTPBP3, SPSB3, HEXA-AS1, MIR4515, SLC25A46, PCLAF, ENSG00000205622, SPTLC1, GAS2, SUPT16H, ECT2, FAM76B,
AQR, ENTR1, BBS1, DERL1, PRPF8, FBXO38, TMC8, PABPN1, ZCRB1, CDK10, MZT2B, LOC105372430, TTC14, C4orf46, RRP7A, ITGB1BP1, NDUFC2, LOC105377134, DUS1L, TMEM41A, ACYP2, KDF1, NEK9, GFM1, LRSAM1,
KIF15, PRR14L
